# amyotrophic lateral sclerosis type 10

Organism: Caenorhabditis elegans
Source: Alliance of Genome Resources disease annotations
Evidence codes: IEA electronic annotation; IMP mutant phenotype

An amyotrophic lateral sclerosis that has material basis in mutation in the TARDBP gene on chromosome 1.

Associated genes (4):
- atx-2 (Ataxin-2 homolog;Sm domain-containing protein): implicated via orthology, IEA based on ATXN2 (Hsa)
- sod-1 (Superoxide dismutase): implicated via orthology, IEA based on SOD1 (Hsa)
- sod-5 (Superoxide dismutase): implicated via orthology, IEA based on SOD1 (Hsa)
- tdp-1 (Tar DNA-binding protein homolog 1): implicated, IMP PMID:37351305; IMP (tgx58) PMID:37351305 | implicated via orthology, IEA based on TARDBP (Hsa), TBPH (Dme), Tardbp (Mmu)

Identifier: DOID:0060201
Synonyms: ALS10; amyotrophic lateral sclerosis 10; AMYOTROPHIC LATERAL SCLEROSIS 10 WITH OR WITHOUT FRONTOTEMPORAL DEMENTIA
Parent terms: is a amyotrophic lateral sclerosis
